Organism: Mus musculus
Source: miEAA, miRTarBase mature

microRNAs (9):
mmu-miR-29b-3p mmu-miR-3098-3p mmu-miR-329-3p mmu-miR-340-5p mmu-miR-346-5p mmu-miR-362-3p mmu-miR-466i-3p mmu-miR-466q mmu-miR-683

microRNA set: Hrk
